Organism: Homo sapiens
Source: miEAA, miRPathDB GO Biological process mature

microRNAs (3):
- hsa-miR-326
- hsa-miR-125b-5p
- hsa-miR-324-5p

microRNA set: ventral midline development
